Organism: Homo sapiens
Source: miEAA, miRTarBase mature

microRNAs (14):
hsa-let-7d-5p, hsa-miR-1202, hsa-miR-1324, hsa-miR-140-5p, hsa-miR-196a-5p, hsa-miR-203b-5p, hsa-miR-376a-2-5p, hsa-miR-3972, hsa-miR-4460, hsa-miR-4727-3p, hsa-miR-5006-5p, hsa-miR-6501-5p, hsa-miR-656-5p, hsa-miR-6718-5p

microRNA set: RPUSD2
